Organism: Drosophila melanogaster
Source: Gene Ontology annotations
Aspect: biological process
Evidence codes: IBA biological aspect of ancestor; IEA electronic annotation; ISM sequence model

Genes annotated directly (2):
- GlyT: involved in, ISM PMID:16916974
- VGAT (Vesicular GABA Transporter): involved in, IBA

Genes annotated directly: involved in, IEA (7):
- CG13796 (uncharacterized protein)
- CG33296 (uncharacterized protein)
- CG13794 (uncharacterized protein)
- CG31904 (uncharacterized protein)
- blot (bloated tubules)
- CG13793 (uncharacterized protein)
- CG13795 (uncharacterized protein)

Further genes annotated to more specific terms (10):
- bdg (bedraggled)
- CG15279 (uncharacterized protein)
- CG1698 (uncharacterized protein)
- CG43066 (uncharacterized protein)
- CG4476 (uncharacterized protein)
- CG8850 (uncharacterized protein)
- ine (inebriated)
- List (Lithium-inducible SLC6 transporter)
- NAAT1 (Nutrient Amino Acid Transporter 1)
- Ntl (Neurotransmitter transporter-like)

GO term: glycine transport
The directed movement of glycine, aminoethanoic acid, into, out of or within a cell, or between cells, by means of some agent such as a transporter or pore.
Identifier: GO:0015816
Parent terms: is a neutral amino acid transport; is a carboxylic acid transport; is a nitrogen compound transport
Child terms with annotated genes: glycine import across plasma membrane (11)
